gastric body carcinoma
Danio rerio, Alliance of Genome Resources disease annotations

Identifier: DOID:6705
Synonyms: cancer of body of stomach; carcinoma of body of stomach
Parent terms: is a stomach carcinoma
Evidence codes: IEA electronic annotation

Associated genes (4):
- dnmt3bb.1 (DNA methyltransferase 3 beta, tandem duplicate b.1): marker via orthology, IEA based on DNMT3B (Hsa)
- dnmt3bb.3 (DNA methyltransferase beta, tandem duplicate b.3): marker via orthology, IEA based on DNMT3B (Hsa)
- dnmt3ba (DNA methyltransferase 3 beta, duplicate a): marker via orthology, IEA based on DNMT3B (Hsa)
- dnmt3bb.2 (DNA methyltransferase 3 beta, tandem duplicate b.2): marker via orthology, IEA based on DNMT3B (Hsa)
